microRNA set: RP11-218M22.1
Species: Homo sapiens
Database: miEAA, NPInter mature

microRNAs (6):
hsa-miR-155-3p hsa-miR-186-3p hsa-miR-106a-3p hsa-miR-374a-3p hsa-miR-374b-3p hsa-miR-410-3p
